Organism: Homo sapiens
Source: KEA3, PIPs library
Content: binding partners predicted by PIPs

Interacting proteins (102):
ABI3, ABL2, ADAM15, ANKS4B, ATM, ATP2A3, BCAR1, BLNK, BRPF1, C1QBP, CASP3, CAV1, CBL, CBLB, CD22, CD3D, CD7, CD80, CRKL, CSF1R, CSK, CXADR, EFNA5, EFNB1, EFNB2,
ERBB2, FES, FGR, FLT1, FOXJ2, FYN, GRAP, GRAP2, GRB10, GRB2, GRIN2B, GSK3B, H4C1, HCK, HGS, HNRNPH3, ICAM5, IL18R1, ITK, ITSN2, JAK1, JAK2, KDR, KIR2DL4, KIT,
LAT, LCK, LCP2, LPXN, LTK, LYN, MAP2K6, MAP3K10, MAP4K1, MAPRE1, MATK, MKNK2, MVP, NCK1, NCK2, OSBPL3, PDGFRB, PLCG1, PREX1, PRKCB, PRKCE, PTK2B, PTPN6, PTPRC, RASA1,
RIN1, RPS6KA1, SH2B3, SH2D1A, SH2D1B, SH2D2A, SH3BP2, SLA, SLA2, SMU1, SNTA1, SNTG2, STAT3, STAT4, STAT5A, STAT5B, STAT6, SYK, TESK1, TRPV4, TSSK3, TYK2, TYRO3, VAV1, WAS,
ZAP70, ZCCHC8

Kinase: TXK (TXK tyrosine kinase)
